Organism: Homo sapiens
Source: Probes & Drugs

Targets (12):
- TSHR (thyroid stimulating hormone receptor): biochemical pActivity 5.2
- SRD5A1 (steroid 5 alpha-reductase 1): inhibitor
- FFP: biochemical pActivity 5.5
- NFKB1 (nuclear factor kappa B subunit 1): biochemical pActivity 8.55
- PMP22 (peripheral myelin protein 22): biochemical pActivity 4.02
- POLA1 (DNA polymerase alpha 1, catalytic subunit): inhibitor
- AKR1D1 (aldo-keto reductase family 1 member D1): inhibitor
- SRD5A3 (steroid 5 alpha-reductase 3): inhibitor
- TRXB: inhibitor
- LMNA (lamin A/C): biochemical pActivity 7.65
- TYR (tyrosinase): inhibitor
- SRD5A2 (steroid 5 alpha-reductase 2): inhibitor

Compound: AZELAIC ACID
